Prolactin receptor (PRLR)
Therapeutic Target Database, clinical trial target

Gene: PRLR
Synonyms: PRL-R
Class: Cytokine receptor
Function: Acts as a prosurvival factor for spermatozoa by inhibiting sperm capacitation through suppression of SRC kinase activation and stimulation of AKT. Isoform 4 is unable to transduce prolactin signaling. Isoform 6 is unable to transduce prolactin signaling. This is a receptor for the anterior pituitary hormone prolactin (PRL).

Drugs by highest clinical status
Phase 2: Endostatin (modulator)
Phase 1: LFA-102; Prolanta (antagonist)
